# LBD18 binding targets (part 1 of 2)

Organism: Arabidopsis thaliana
Source: Plant Cistrome DAP-seq (O'Malley et al. 2016)
Assay: DAP-seq on PCR-amplified, unmethylated leaf genomic DNA
Peaks: 14686
Target rule: peak summit from 1,000 bp upstream to 200 bp downstream of the gene start

Genes with a peak near their start (3925):
AT3G22910, TSM1, AT3G14490, AT4G03135, AT5G37540, AT1G01540, AT5G67350, AT1G12800, AT5G15420, AT5G06430, APC7, AT5G25790, AT3G13930, ABCI10, SIR, UMAMIT22, AT2G05160, AT2G19080, AT1G04840, XTH12, AT2G15590, LysoPL2, AT5G61470, SHI, DIC3,
FHIT, JMJ18, AT4G24480, AT5G02280, AT5G06380, CYTC-1, AT4G09649, AT5G10730, CHL-CPN10, bHLH115, AT1G64563, PDK, AT5G56380, AT1G68420, RBX1, AT2G37930, AT1G34040, AT1G16080, AT3G16760, AT4G33160, TRB1, CYP709B2, AT1G71460, AT1G05350, AT1G31730,
CNGC5, AT1G14500, ZCF61, GLIP5, NRPD2A, AT3G06200, AT3G15420, AT1G60690, AT1G05970, AT1G22410, SYCO ARATH, AT1G01250, AT1G28281, AT4G32420, J11, AT4G24830, AT4G22940, AT4G05170, SLAH1, AT3G45720, PUP12, AT3G59000, AT1G47497, AT2G43610, CRR6,
AT3G43750, AT1G06270, AT3G11591, AT1G74680, AT5G64220, AT4G11680, RNR2A, IRX9-L, AT5G65480, AT3G25610, BRCA2(IV), AT4G37220, AT1G30890, AT5G11070, AT1G54240, LAC7, MBD11, AT1G15450, CCP2, AT1G62150, AT5G05990, AT3G58480, AT4G11355, AT2G17650, AT1G78310,
SUB, PAP11, AT3G45500, AT3G02290, ATPUP13, AT1G79980, IQD10, AT2G20080, CYP702A5, AT3G01060, RCN1, AT5G12000, AT5G63550, AT3G04903, PPa5, AT5G61680, AT4G22410, CPK15, EFR, SK3, AT5G44569, AT3G59480, AT4G12005, AT3G30705, PBC1,
COPT5, AT5G42610, RABA2b, AT2G36030, AT5G55060, AT2G23321, AT1G47900, AT1G11100, AT4G14990, AT4G32900, PEI1, AT2G20635, MCM10, IDH-III, PDV2, FLA13, PPI2, AT4G14720, FRO1, AT3G21215, ATCES1, HSFA7A, PSD2, AGT3, AT2G32380,
AT5G24370, AT3G17712, SUC9, KIN10, AT5G21090, AT5G15500, AT3G10590, AT2G20400, AT3G07750, AT5G46530, AT1G12590, AT5G07080, ECA1, AT4G39672, AT3G21380, AT5G08670, AT2G48000, MGT6, AT3G13277, LUL3, AT2G21340, AT2G46100, AT3G07522, AT1G51730, AT3G25855,
AT5G36228, AT5G47400, AT2G35450, AT1G26140, TOC159, AT4G15240, AT2G23171, HVA22K, AT2G22650, RIE1, 4CL3, AT3G19200, AT4G33930, AT1G02540, AT4G27790, AT4G25290, MAPKKK5, RRP4, AT5G53570, MBD7, GH9B12, AT1G33090, AT5G65205, AT5G63700, AT5G25230,
AT4G16451, OPR1, AT2G32240, AT4G11750, AT2G29590, AT1G50970, AT5G19920, AT4G33540, AT3G24710, AT5G14210, AT5G20050, AT2G43770, DUF5, AT1G77090, MRL1, HIPP22, PSF2, PYD2, AT2G41040, AT3G49410, LCR17, AT4G18490, AT5G40540, AT3G01580, AT2G17845,
AT1G74088, DOT1, TRM5, AT4G03150, PEX14, AT3G04820, LRR XI-23, AOC1, AT4G19750, AT5G65820, AT3G26350, LLG3, CA2, XRN3, ENODL6, STY1, MYB5, AT3G61010, AT1G74929, AT2G25720, AT1G08890, AT1G69587, AT5G58160, AT1G16740, AT5G12010,
AT5G54240, AT1G23300, AT1G48750, OLI2, SCRL13, ASP4, GH9B6, MAPKKK7, AT3G61035, GLR1.4, NF-YA10, sks8, NRPD2B, AT3G14910, BGLU19, HTA7, AT4G04650, cPT5, QWRF6, AT3G12130, AT2G02835, AT1G01350, QUA1, AT1G09920, RIC5,
AT1G67865, MAKR5, AT5G38670, AT5G60760, AT1G68500, AT4G25550, AT1G32860, AT2G20210, AT3G01790, AT2G42140, AT4G33760, AT5G46970, HYL1, FBX2, AT2G25120, AT5G59616, AT4G25150, GGP1, AT4G18395, AT5G26680, AGD2, AT1G28680, AT4G13960, VAMP723, AT2G33840,
AT2G47090, AT1G18485, CDKE;1, AT1G23390, AT1G63640, BGLU21, RDM1, AT2G27330, ORC2, AT3G58950, HDA9, AT1G24159, AT1G33970, AT1G25240, AT1G33475, AT5G43245, AT4G30600, MTM1, TOC33, CGLD27, MED32, AT3G01490, AT1G60370, AT1G20540, AT1G06590,
RIP1, AT1G49330, AT4G05040, AT5G58340, UBQ3, AT4G34332, CRK1, AT2G41170, HIPP25, UKL4, GRF12, AT2G35580, AT1G06610, ARF2, BSK9, AT1G43730, SR34a, AT5G15620, RPA2, cPT4, AT4G20330, AT1G76965, ELF4, AT5G39570, AT5G52820,
AT5G56940, AT4G39870, AT3G27999, AT1G12244, AT2G45135, AT4G32030, AT1G70130, AT1G20065, AT1G48405, GulLO5, AT4G22190, FRD3, TIP, ZAT, AT2G30780, AT4G27395, AT4G38552, MIR169f, AT4G02210, ABO1, ROPGAP3, AT1G53366, AT1G68945, AT1G18420, AT5G55856,
AT1G33080, AT1G73970, AT1G17450, JOSL, AT2G46900, AT4G05030, AT1G10095, AT2G44400, AT3G44450, AT5G20660, AT4G00270, AT1G77700, HTA13, AT2G41550, AT5G37410, HDH, AT1G06890, AT3G09410, AT3G41979, AT3G41761, AT5G62570, UNE4, AT2G46540, AT3G42780, MOS6,
AT1G10682, MAG1, AT5G04000, AT3G15520, EIR1, VTC4, MIR420, AT3G60910, AT3G12010, PEN3, AT3G43623, AT3G27630, CRK38, AT3G53365, AT5G27889, AT1G16290, SCRL23, NHX8, AT4G11320, CSD2, TED3, EDA10, AT5G09445, AT2G16580, FRS6,
AT4G03566, CYP51G1, AT3G23955, PAP29, AT2G23520, AT3G11120, EMB3120, AT2G21520, AT1G68238, SR34b, AT2G28720, AT2G25970, ECT10, AT3G62060, AT3G58360, AT2G03822, AT5G64460, AT5G09620, AGD7, ADC2, MIM, AT5G24260, AT5G49920, RRS1, VPS26B,
AT3G08610, AT1G53163, AT2G18090, AT5G13350, AT4G25280, GRX480, AT1G05860, AT4G27480, SOS5, EMB3003, AT5G22120, EXPA17, AT2G28390, LGT8, AT5G55790, AT3G22670, BHLH100, AT3G60920, AT5G27970, TIM23-1, AT5G13430, AT3G51980, RPE, AT4G27400, AT1G20225,
AT4G09450, AT1G33880, AT2G38000, MIR166a, AT2G17030, AT3G11990, AT3G27680, AT5G03795, AT4G33230, AT4G00090, UBC12, AT1G74460, AT5G05330, SYP42, MAP1A, AT1G80580, AT4G37660, AT2G35760, AGL87, ISPD, AT1G51055, AT4G35130, AT5G50900, NDB2, AT1G63870,
ATZW10, AT1G65270, AT5G26080, GPX8, AT2G43270, AT4G17245, emb2738, AT5G43175, UTR6, AT4G18100, AT1G15002, AT5G67510, PI4K GAMMA 1, MES13, AT1G10800, ACL5, LEA4-5, AT5G35605, AT2G25355, AT1G19340, AT1G51430, UMAMIT25, AT3G12290, AT2G46670, AT1G02550,
AT4G13245, TI1, AT3G45050, AT3G09040, AT5G61200, APS4, ATSTE14B, AT3G15780, AT5G66970, AT1G30070, AT3G43240, ABCG31, AT1G29195, SS4, AT2G47790, AT4G36860, SLD5, MOP10, AT3G19615, AT1G01920, AT2G05120, AT4G34090, AT1G79540, AT3G27290, AT1G30760,
AT3G03980, AT4G33740, AT1G29951, AT2G42425, AT1G79660, RALFL25, XXT5, FRL2, LOH1, AT1G12870, GAUT2, ACA4, GLK2, PUB9, AT1G21065, AT5G27950, AT1G13470, AT5G15340, CAD1, AT3G05670, AT5G14720, SSL2, AT5G24500, AT1G44920, SLD2,
AT4G39290, AT4G13330, AT5G26740, AT2G12461, AT5G48130, UXS1, AHP2, ACX6, CYP71A27, AT2G43700, AT3G49890, MT2A, EMB1080, AT5G11230, AT2G46308, SSP4b, AT5G38050, AT2G25420, AT2G45315, AT1G36980, AT1G28760, AT1G21320, AT1G53370, AT4G02900, Cand7,
CKS, AT5G24155, AT4G00085, AT1G63190, emb2170, AT4G08540, AT2G22380, GLP4, AT2G34910, LFR, AT3G57810, ERF1-3, AT3G29790, AT1G77280, SHOT1, AT1G72740, QWRF3, AT2G30690, RD26, AT3G46960, LSH3, AT3G49060, SLO1, EXP3, KUOX1,
AT3G22150, AT1G75210, AT5G16285, AT5G37930, AT4G21213, AT4G33180, HUB2, AT1G61667, WRR4, AT5G47570, AT1G74448, AT2G37478, ATSAC1B, AT2G13960, AT4G32950, AT4G24231, AT1G28970, RGLG4, AGT2, CYP89A2, AT5G60700, CYP96A11, TRM4, AT3G47910, AT3G11390,
AT3G22421, ATH9, TRM21, AT3G20160, CYP96A2, BEH2, ARA6, BNS, scpl1, AT3G48275, AT4G10130, AT4G10010, AT3G29430, AT1G49580, FH19, AT1G65550, AT3G61100, IAA14, AT5G54970, DLAH, AT3G57680, AT4G09965, AT3G41768, AT5G17670, AT5G18220,
AT5G05890, AT2G30320, EIF4A1, AIR3, AT3G56290, AT4G04340, AT2G37480, AIR9, IAA29, AT1G77480, AT3G52570, AT2G22201, MYB93, AT1G78140, AT2G45860, AT5G07570, AT1G79290, AT2G42990, VPS35C, AT5G58375, AT1G66610, TCX2, AT3G62320, AT5G16230, AT5G14240,
AT1G05562, AT3G61280, AT1G17200, AT1G58420, PHB6, AT4G34750, AT3G15055, PnsB1, TMN1, PSAD-1, AT1G51645, MTO2, AT1G26690, NRAMP5, AT5G06165, AT1G23100, AT4G00975, GlcNAc1pUT2, AT4G03630, MC4, TIM23-2, AT5G16286, AK-HSDH II, AT5G44575, AT2G07170,
AT2G05330, AT4G39680, AT3G28250, MES17, AT3G07170, AT1G13910, AT2G30560, AT5G64380, AT4G34840, AT1G02405, AT2G23093, LACS6, AT3G17830, AT1G10865, AT1G68410, AT4G23330, AT5G16410, AT4G26680, AT1G64850, UMAMIT1, AT1G78150, AT5G05320, AT1G08050, AT1G67580, WOX11,
AT1G32220, AT2G21780, WOX7, AT1G27120, AUX1, AT1G30640, AT4G24050, AT2G19290, AT2G24592, ATC, AT3G01516, AT1G61760, AT1G18320, LRB1, AT2G39620, AT5G19850, AT4G19740, AT3G27550, AGL51, AT3G19320, AT4G38870, AT5G18320, RIC3, AT2G45870, AT1G59722,
PUB13, AT3G04890, AT4G27415, AT3G57020, AT2G20450, AT1G32225, EMB2421, AT1G32172, VHA-C3, AT2G43550, PYL10, URH1, MSI3, OEP6, AT5G02570, AT2G18980, IMPA-1, MLO11, AT5G61350, Z-ISO, MUS81, AT1G12960, RAN3, AT3G05525, AT2G29510,
AT5G52840, AT2G41190, AT2G20930, AT5G64640, AT2G37975, AT5G06410, AT5G38314, EBP, AT1G76954, AT2G42480, AT3G03020, AT2G21720, AT1G47790, AT2G10014, CCD1, AT1G15825, AT1G64405, AT1G42960, AT4G25710, AAPT1, AT5G53045, ATPC2, AT3G45450, AT1G18160, AT3G08920,
ELF7, AT1G62160, AT1G21660, AT4G16748, AT4G39986, AT3G10530, AT3G56930, AT2G03180, AT3G49744, WOX10, AT2G46520, AT3G12585, TEL2, FRO8, AT4G31210, AT1G62935, AT2G38450, P1R1, AT1G33100, ISU2, GLIP7, AT2G18400, AT3G50550, ChlAKR, CLC-E,
C2, CYP76C2, AT5G52420, MES12, AT4G36120, AAP8, AT5G49640, AT1G42430, AT1G45332, EPR1, AT5G35540, PDE149, AT2G26790, CRR2, RRP41L, AT2G26130, ATVPS33, AT5G52990, MCM6, AT2G30450, AT1G22600, AT1G25472, AT1G73760, AT5G16380, AT5G17840,
KAT1, CYP716A1, AT5G53270, PARC6, AT3G09050, DOF4.3, AT1G33350, AT5G09380, AT1G53710, AT5G62240, AGO2, TUB1, MSH6, ENODL16, AT1G06002, ENODL18, AT5G17680, AT3G54750, AT4G14240, ABCI21, AT1G25530, AT1G64700, AT2G12190, RBR1, PAD3,
AT5G67010, AT1G69160, AT5G38155, AT4G08310, AT1G07795, AT3G14780, SMU1, AT5G63900, UMAMIT15, AT1G71015, AT4G22860, ISPF, UP6, AT1G36310, HEXO3, AT1G68580, ENT1, PFK4, ABCE2, AT3G44150, ATMPK8, AT3G06460, AT1G16000, AT3G02700, AT1G05577,
AT5G58990, AT5G27606, CHX3, LSM3B, RABA1f, MYB97, ATG8E, AT5G04020, QWRF9, AT5G09443, AT4G04775, AT1G45150, AT1G72250, AT3G52565, AT1G05060, SFH3, AT1G24290, ADF7, PDV1, CPK1, CYP705A32, CDC48B, AT1G78990, AT2G40008, AT1G10390,
SOG1, PAA2, AT2G45590, WRKY61, BRG3, AT2G35945, AT4G08967, AT4G02230, AT5G18180, AT1G18660, AT4G19150, JKD, AT3G11640, AT3G14700, AT1G18280, TXR1, AT4G30097, AT2G31440, AT4G00752, AT3G48900, AT1G14930, AT5G66815, RGLG1, AT4G10815, AT4G21700,
AT1G27070, SULTR3;2, MYB90, AT5G07380, AT4G33625, PDLP8, VPS9A, AT2G35290, GLDH, PSRP5, AT5G55600, ENODL9, SHV3, AT1G19060, AT5G07890, AT2G33920, HDA05, AT1G47330, AT3G07273, AT4G31830, AT1G64430, SVR3, AT2G20835, FDM3, BEH3,
AT1G10000, AT5G32017, AT4G32265, AT3G03080, Tic20-V, APG10, cPT8, AT1G63420, PYR6, AT5G09655, CER1, AT1G06030, RTFL16, AT3G27520, AT1G42700, PHL1, AT1G31460, AT5G44574, AT1G02270, U4.2, CLE16, BGAL14, ROPGEF3, AT3G62010, RLP33,
LSP1, AT2G47390, OSM34, AT5G65560, LBD42, ALIS5, CRK31, AT1G77420, AT1G69790, AT3G02120, SCE1, AT2G36510, IKU2, bHLH39, CAT7, AT2G34230, IAA7, AT2G05220, AT3G12030, AT1G16260, HCF109, AT4G40050, GLYR2, EC1.5, TPK4,
AT3G59330, AT2G29500, MTPA2, KIN11, AT5G65500, AT4G03260, AT3G29644, TRX z, AT5G59650, AT1G75335, MAP70-2, AT3G56920, AT4G30620, AT1G02410, AT3G09720, GONST2, POM1, AT5G24450, AT4G15390, AT5G26717, SUVH4, RTFL10, MAMI, AT4G13490, AT5G06790,
IBS1, TPR14, AT5G36300, AT4G30630, AT4G33670, BEH4, AT1G48460, AT2G41960, LEC2, AT5G40090, AT5G63640, AT4G35030, AT5G13200, CRU3, ATHSRP54A, AT5G59740, TOC75-I, DUO3, AT5G33806, AT1G07660, sks13, IREG2, AT2G06040, AT1G47980, AT5G38890,
AT1G19690, AT4G00030, PRS3, AT3G60540, CYP86C4, RKF2, CRF12, AT2G18900, PTL, AT2G07738, HCF136, ITPK4, PGR3, COPT1, AT1G67750, AT4G14280, BGLU1, AT1G72030, AT1G10690, AT2G37840, AT4G23820, AT1G54680, AT1G71850, AT2G18410, MSR2,
AT3G02710, SDH4, AT2G35920, RPS6, AT4G03440, AT4G37409, AT1G36950, VAMP724, AT5G51540, AT1G56020, AT3G09550, AT4G09360, VTC5, SCL21, AT1G55650, AT2G20500, AT3G22750, RUP2, AT2G19280, AT4G27100, PDE312, BPC2, AT2G41905, SCL28, AT1G44740,
MPK3, AT5G37430, MYB64, AT1G50980, AT3G07540, AT4G09490, AT3G04920, DME, AT5G57290, AT1G31840, AT1G48580, AT1G11510, AT1G52370, U12, AT3G49880, BR6OX2, AT1G64572, RHM3, MIR158b, AT3G29305, AT1G45163, AT1G65200, AT4G28100, AT3G12385, AT2G01710,
DRB3, AT5G48540, PAO3, AT4G11990, AT1G17670, COBL2, AT3G62780, AT4G04315, AT2G37470, scpl50, AT5G46990, IQD22, AT1G21323, SIRANBP, EIF3C, AT5G48800, AT5G40320, PAP2, BGLU13, PATL2, TCP24, AT5G66520, ATCHX8, GH3.3, AT5G52490,
AT2G21850, PHT1;4, AT3G26850, AT4G14350, AT3G09670, AT3G28040, ABCF4, AT2G40480, AT3G19620, RTH, AT3G23200, AT1G05210, AT1G73230, DDB1A, NAC075, AT5G13845, AT4G02100, ELO1, AT2G21235, AT4G02820, AT5G62840, LHCB6, AT3G13900, AGL30, RIPK,
AT4G12130, AT1G33940, AT1G76620, AT1G58060, AT2G17670, SNF7.1, AT1G77030, AT2G42930, WOX14, MEE29, LFY, AT3G09760, AT3G15120, AT1G61280, NUDT16, AT2G43990, EMB2369, CSTF77, PPR2, AT4G33390, GA2OX7, MSL3, AT4G26770, CWINV2, AT3G08640,
RABA4B, AT3G09430, AT3G16120, AT1G14590, AT5G58980, KMS2, AT1G63240, AT1G23150, AT5G53592, TTN8, AT4G14380, AT3G26782, AT5G19760, ELF5A-1, CLT1, AT5G45745, AT2G43865, AT2G32450, AT5G59170, AT1G43580, AT1G18265, AT5G55720, SUS2, AT3G14190, AT2G41750,
AT5G62290, AT4G24590, AT1G09010, AT5G38040, AT4G05150, AT3G05000, AT5G47635, AT2G21290, AT3G44955, GCP2, DRNL, AT1G04985, AT5G05910, TERT, AT5G14710, RPS4, AT5G08090, AT5G05040, ASP5, AT5G18037, AT2G07360, AT5G38550, AT2G14390, AT5G21080, AT5G10160,
AT1G67850, IAA32, AT4G14780, AT1G56180, PELPK2, AT5G60670, AT3G12540, DET3, AT3G07480, AZG2, AT1G49360, AT1G61750, AT5G49040, AT1G79010, AT2G16360, ADT6, AT5G47180, AT5G05530, AT2G43500, AT5G60285, NTRC, UCC3, AT1G18460, AT3G04350, AT2G47895,
ABCG30, AT5G53850, AT2G41730, AT4G14385, AT5G01445, AT3G51325, ACR7, AT1G66850, AT5G50860, CYP71B28, PI-4KBETA2, AT2G14289, MIR849, AT2G31460, AT4G15650, AT3G01520, FIB4, AT3G14390, BPS1, AT5G52950, AT5G50175, AT5G49050, SSL3, AT5G63135, LBD8,
MAF3, AT4G15790, AT1G48550, AT1G35610, AT5G44230, AT4G13615, AT3G58760, AT4G17930, AT2G31130, AT1G16480, WES1, AT2G30630, PUR7, AT1G47480, AT3G12345, AT3G60490, AT3G51320, AT1G74150, AT1G51650, ICE1, BSK10, NOA1, AGL86, AT5G37890, RIC7,
PBP1, AT3G18430, AT5G44570, BAG1, AT1G07702, AT4G29310, CRT3, GLN1;4, FAP1, AT5G62065, AT3G45638, AT3G53830, AT3G44784, AT3G28790, AT2G36854, ACD5, AT4G25180, RP1, RPT5A, NHX2, AT3G21371, COPT2, AT3G08930, AT1G14640, AT5G06120,
RS2Z32, AT1G14990, AT1G08845, AT2G22900, AT2G16240, AT2G25430, AT4G02940, AT4G33400, AT3G51050, AT5G08139, AT4G19610, AT3G05470, PP2-B1, AT5G13950, AT2G34310, CYP81D1, CB5-E, AT5G21222, AT2G38350, AT4G09690, SIB1, BAM6, AT3G27590, AT3G24690, AT5G64270,
RPS18C, AT1G73020, U6-26, AT1G18170, AT3G12440, MEE60, AT4G32270, PLP4, APK4, AT5G41950, AT4G32430, AT4G26980, AT2G44390, FACE2, PUB8, AT3G11825, AT4G29690, AT1G32763, AT1G45160, ADA2A, AT1G26270, AT4G23840, CNGC10, ASE3, LYM3,
HAG2, PEX11C, AT5G41670, AT2G03630, AT5G23250, AT1G30260, AT2G42920, AT5G61412, AT4G26480, AT3G27906, PnsL3, AT2G06555, CYP702A8, RBK2, SDH6, FUS9, AT2G45700, ATYKT62, AT2G33680, AT5G67020, HIP1, RAPTOR1, TRXF2, AT5G10290, AT1G53950,
Cpn60alpha2, AT2G28620, AT4G39170, AT2G04570, AT1G58090, IDH-V, AT5G38300, AT5G61920, AT4G19510, AT1G14430, AT1G51310, PRP40B, AT5G17660, AT1G23465, UAP56a, SK12, AT1G54380, AT2G33350, AT1G66910, AT1G12310, AT5G64160, AT2G04066, AT1G68730, AT5G49665, AT2G44830,
GRF1, AT2G01130, BRXL4, AT3G55810, RAD23C, AT4G21460, YLS8, AT3G08620, AT5G36240, PRXR1, AT5G18090, AT3G48490, AT1G79600, TGH, emb1473, AT1G27410, AT3G19508, AT5G55690, AT3G47120, AT5G53480, AT3G48425, AT5G35230, AT1G26220, AT2G18680, LHCB3,
CINV1, AT4G11385, AT4G21926, CDPK1, IPK2BETA, AT3G61898, AT5G39350, LTA2, AT5G49280, SWI3B, AT5G51400, AT5G11330, AT5G65320, AT3G10180, RDUF2, AT4G04223, AT3G15140, EMB3144, ENODL17, GNA1, BZIP61, AT1G16170, NOV, AT5G64572, AT1G07280,
AT3G54085, AT1G14490, PP2A-2, AT5G43440, AT3G16160, AVP1, SKU5, RUG3, AT3G07215, TBL36, SPIK, AT5G04210, FCLY, AT4G00890, AT5G03560, AT4G09100, AT1G59780, LPP3, AT1G54310, AT1G33810, AT4G16530, EOL1, AT2G37690, AT1G76405, AT1G53645,
AT5G06420, AT3G52620, AT2G46600, BRCC36B, PFI, AT5G63620, ASG7, AT2G20250, SRO3, AT5G38000, AT5G06370, WNK9, LCR58, AT1G10020, AGD1, ELF4-L4, AT3G07180, EGY2, AT5G06060, PHT4;2, LINC2, AT2G30600, NAC052, AT1G49640, AT1G28530,
AT3G59300, AT5G14090, AT5G11550, AT1G16489, PLDP1, MCM5, AT5G39535, AT1G78640, MIR2111a, AT3G50590, PYK10, AAC2, AT1G32920, NUDX14, AT3G20300, E2F1, AT5G05230, Pol{lambda}, ATM, AT5G23820, AT2G30460, AT5G55620, CDKB2;2, AT4G15660, PSBR,
UPL7, AT1G47730, LSU3, AT4G28460, NTRA, RMI1, AT1G21800, AT2G13950, AT3G11230, PME1, AT1G05980, TAF8, AT3G28480, XRCC3, AT5G41675, AT4G24030, AT3G28750, DRT102, AT5G50070, AT3G58660, AT3G50430, AT3G30380, AT2G19710, AT3G28650, AT3G01170,
AT1G15270, AT5G45910, AT2G31370, UMAMIT3, EMB3143, AT3G04250, AT4G02200, RABA1g, TOP3A, SECE1, HMA5, AT2G18240, ATI2, AT4G27930, AT1G71170, EX2, AT2G28920, LBD33, ACT12, AT2G42910, FBS4, PSBW, AGL42, AT5G17070, AT2G16380,
AT3G15590, AT5G64730, AT5G51530, AT5G47435, AT4G05070, FADA, GH9B1, AT3G05570, AT4G13710, AT5G14900, AT4G34380, AT1G52710, PAP14, CRK24, AT3G20220, LAX3, TMT1, ELF6, AT3G61930, AT3G61540, PME38, AT2G24330, ABCI11, AT1G24040, AT3G58420,
AT3G27230, AT5G47590, AT1G52720, AT3G33393, RS27A, AT2G32785, LIF2, SAP, ATSERAT3;1, LCR40, AT1G03200, ACP4, AT5G40670, MLP168, emb1129, AT3G52060, PHT4;3, AT5G10010, AT2G16520, PLR1, AT2G17760, AT3G56020, AT4G03830, CYCB3;1, LBD22,
AT1G13160, SP1L4, ATNTH1, AT5G11425, AT3G50764, AT2G13665, AT5G38060, TRM25, AT1G59970, CHL, EIF3K, AT2G21980, AT3G08636, AT5G26760, FU, GASA6, BGLU11, AT1G20580, PRF3, PPD1, AT1G28750, BRM, GRP20, ESP4, AT2G16020,
AT2G15420, AT1G21395, PHT3;3, AT2G39670, AT5G04047, NOXY38, AT1G29640, AT3G10950, DFL1, LSF2, AT1G36100, SDH2-1, AT5G19960, KCS4, AT4G18596, SYTA, RAC10, ACD6, ATHXK4, AT3G14185, AT2G12880, AT4G21720, AT2G16230, AT1G46912, SARK,
AT5G20220, TT4, PFK3, AT5G66567, RECQ4A, AT1G66480, AT3G05936, PUM6, MES5, PDC2, SIP1, AT5G25530, AT4G02090, AT5G01980, AT3G48950, AT5G25080, AT3G57220, AT4G08230, AT2G34224, DI19, AT2G26135, ERF10, AT4G38730, AT4G11745, SR45a,
ABCG26, MAKR4, AT1G19240, GFAT, BGLU4, AT4G30320, AT3G60897, TIP1, AT5G14530, AT3G20850, AT2G25130, ORC4, PP2A-4, PDF2, AT1G72855, ARL2, AT1G76230, AT2G27340, XID, RPA70C, CEL5, AT1G08310, AT5G66480, AT2G05500, AT3G60480,
AT1G26500, AT2G41705, AT3G50270, AT1G19200, IBR3, BPC5, AT3G29310, AT2G34000, AT5G19050, AT3G58530, MYB73, AT4G09970, AT5G48360, CHX4, AT5G56365, AT3G10585, PDC3, HAC1, LOL2, DGK4, FBP7, BIOF, AT5G03480, AT4G31530, AT2G30220,
ATN, AT1G78040, CDPK6, AT3G53470, AT4G25410, AT4G03100, LCR53, ECIP1, AT2G01050, AT1G72130, TRFL5, AT4G16810, RPS17, AT2G02510, AT4G00520, TTA2, EPC1, CLPR1, CHX26, AT1G71865, AT1G06070, AT1G09794, CYP89A3, AT4G02725, AT4G39865,
AT5G45573, AT5G48610, AT3G53320, AT1G70949, AT3G52670, AT2G44510, AT5G57460, NRT2.5, CYL1, ABCI8, AT4G19645, RLP36, AT3G12840, UPL6, AT1G71470, AT5G20165, AT2G44340, AT1G22860, AT5G04070, AT2G04360, AT1G27595, AT5G21070, AT2G36670, AT3G17261, AT5G62130,
AT3G12590, SCRL8, AT3G10860, AT5G46430, AT2G04020, AT4G02690, GSTL2, ENODL15, BRD4, AT4G00893, ASPG1, EMB1674, AT3G14320, AT1G11630, AT5G39560, MAP70-5, MEE14, AT1G09590, CKB1, CLPB3, AT3G54450, AT5G39230, AT4G37920, AT4G36660, AT1G08760,
AT1G13240, VPS60.1, SCAMP2, AT1G64530, WRKY66, AT3G15830, AT1G50380, AT3G58470, AT1G54700, AT5G36900, AT4G18920, AT5G19670, GCN2, AT5G15040, GT18, CRH1, AT4G02650, ZAT7, CDC48C, AT4G03590, AT1G67860, AT1G78790, SUC6, MGT9, AT5G17090,
ALE2, emb2734, AT1G69510, AT5G54950, UBQ1, HOS15, AGL19, CEV1, AT1G28120, AT4G13220, AT1G65030, AT2G41710, FPS2, GRF9, AT5G10070, AT1G67035, AT2G31981, AT3G43500, AT2G39100, AGD6, Erv1, MAP65-7, ACC1, AT3G59750, AT1G61255

Family: LOBAS2
Product: LOB domain-containing protein 18
GEO sample: GSM1925384
